GO term: threonine transport
Species: Bos taurus
Database: Gene Ontology annotations
Description: The directed movement of threonine, (2R*,3S*)-2-amino-3-hydroxybutanoic acid, into, out of or within a cell, or between cells, by means of some agent such as a transporter or pore.
Identifier: GO:0015826
Parent terms: is a neutral amino acid transport; is a carboxylic acid transport; is a nitrogen compound transport
Aspect: biological process
Evidence codes: IEA electronic annotation

Genes annotated directly (1):
- SLC1A4 (solute carrier family 1 member 4): involved in, IEA
